# perinuclear endoplasmic reticulum lumen

Organism: Candidozyma auris
Source: Gene Ontology annotations
Aspect: cellular component
Evidence codes: IEA electronic annotation

The volume enclosed by the membranes of the perinuclear endoplasmic reticulum.

Genes annotated directly (1):
- B9J08_002819: located in, IEA

Identifier: GO:0099020
Parent terms: is a endoplasmic reticulum lumen; part of perinuclear endoplasmic reticulum
